microRNA set: NONHSAG055189
Species: Homo sapiens
Database: miEAA, NPInter mature

microRNAs (6):
- hsa-miR-3118
- hsa-miR-329-3p
- hsa-miR-346
- hsa-miR-134-5p
- hsa-miR-139-3p
- hsa-miR-532-3p
